Organism: Mus musculus
Source: MSigDB 2026.2.Mm, Reactome pathways

Members (75):
Adamts14, Adamts2, Adamts3, Bmp1, Col10a1, Col11a1, Col11a2, Col12a1, Col13a1, Col14a1, Col15a1, Col16a1, Col17a1, Col18a1, Col19a1, Col1a2, Col20a1, Col22a1, Col23a1, Col24a1, Col25a1, Col26a1, Col27a1, Col28a1, Col2a1,
Col3a1, Col4a1, Col4a2, Col4a4, Col4a5, Col4a6, Col5a1, Col5a2, Col5a3, Col6a1, Col6a2, Col6a3, Col6a5, Col6a6, Col7a1, Col8a1, Col8a2, Col9a1, Col9a2, Col9a3, Colgalt1, Colgalt2, Crtap, Ctsb, Ctsl,
Ctss, Lox, Loxl1, Loxl2, Loxl3, Loxl4, Mmp13, Mmp20, Mmp3, Mmp7, Mmp9, P3h1, P3h2, P3h3, P4hb, Pcolce, Pcolce2, Plod1, Plod2, Plod3, Ppib, Pxdn, Serpinh1, Tll1, Tll2

Gene set: REACTOME_COLLAGEN_FORMATION
Collagen formation
Exact source: R-MMU-1474290
